CCN2 messenger RNA (CCN2 mRNA)
Therapeutic Target Database, clinical trial target

Gene: CCN2
Synonyms: Cellular communication network factor 2; Connective tissue growth factor; Hypertrophic chondrocyte-specific protein 24; Insulin-like growth factor-binding protein 8; IBP-8; IGF-binding protein 8; IGFBP-8
Class: mRNA target
Function: Major connective tissue mitoattractant secreted by vascular endothelial cells. Promotes proliferation and differentiation of chondrocytes. Mediates heparin- and divalent cation-dependent cell adhesion in many cell types including fibroblasts, myofibroblasts, endothelial and epithelial cells. Enhances fibroblast growth factor-induced DNA synthesis.

Drugs by highest clinical status
Phase 2: PF-06473871; RXI-109; OLX10010
